Compound: 2-METHOXYPHENAZINE
Species: Homo sapiens
Database: DGIdb

Targets (5):
- BRCA1 (BRCA1 DNA repair associated): DTC
- NPC1 (NPC intracellular cholesterol transporter 1): DTC
- RAB9A (RAB9A, member RAS oncogene family): DTC
- SMN1 (survival of motor neuron 1, telomeric): DTC
- SMN2 (survival of motor neuron 2, centromeric): DTC
